Hofbauer cell, Embryo
Homo sapiens, CellMarker 2.0

Cell Ontology: CL:3000001
Papers: New era of trophoblast research: integrating morphological and molecular approaches. Human reproduction update 2020 (PMID 32728695)
Tissue: Embryo
Condition: normal

Marker genes (5):
- CD14 (CD14 molecule): review (PMID 32728695)
- CD163 (CD163 molecule): review (PMID 32728695)
- CD68 (CD68 molecule): review (PMID 32728695)
- FCGR1A (Fc gamma receptor Ia): review (PMID 32728695)
- LYVE1 (lymphatic vessel endothelial hyaluronan receptor 1): review (PMID 32728695)
